# brain compression

Organism: Xenopus tropicalis
Source: Alliance of Genome Resources disease annotations
Evidence codes: IEA electronic annotation

A brain disease that is characterized by pressure on the intracranial tissues by an effusion of blood or cerebrospinal fluid, an abscess, a neoplasm, a depressed fracture of the skull, or edema of the brain.

Associated genes (1):
- cfl1 (cofilin 1 (non-muscle)): marker via orthology, IEA based on CFL1 (Hsa)

Identifier: DOID:11457
Parent terms: is a Brain Injuries; is a Anatomical Pathological Conditions; is a brain disease
